Organism: Mus musculus
Source: RegNetwork

Targets (3):
Kpna2, Srf, Lhx2

Regulator: Mkl1 (myocardin related transcription factor A)
